Organism: Homo sapiens
Source: Orphanet rare diseases and associated genes

Associated genes (2):
- DYM (dymeclin): disease-causing germline mutation(s) (loss of function), PMID:15464420 PMID:12491225
- RAB33B (RAB33B, member RAS oncogene family): disease-causing germline mutation(s), PMID:22652534

Disease: Smith-McCort dysplasia
Smith-McCort dysplasia (SMC) is a rare spondylo-epi-metaphyseal dysplasia characterized by the clinical manifestations of coarse facies, short neck, short trunk dwarfism with barrel-shaped chest and rhizomelic limb shortening, as well as specific radiological features (i.e. generalized platyspondyly with double-humped vertebral end plates and iliac crests with a lace-like appearance) and normal intelligence. The clinical and skeletal features are similar to those seen in the allelic disorder Dyggve-Melchior-Clausen syndrome (DMC), but can be distinguished from this syndrome by the absence of intellectual deficiency and microcephaly in SMC.
Identifier: ORPHA:178355
Parent terms: is a Spondyloepiphyseal dysplasia and spondyloepimetaphyseal dysplasia
